# glucose 6-phosphate metabolic process

Organism: Canis lupus familiaris
Source: Gene Ontology annotations
Aspect: biological process
Evidence codes: IBA biological aspect of ancestor; IEA electronic annotation

The chemical reactions and pathways involving glucose 6-phosphate, a monophosphorylated derivative of glucose with the phosphate group attached to C-6.

Genes annotated directly: involved in, IBA; IEA (5):
- HK3 (hexokinase 3)
- A0A8I3MNX6
- HKDC1 (hexokinase domain containing 1)
- HK2 (hexokinase 2)
- HK1 (hexokinase 1)

Genes annotated directly: involved in, IEA (6):
GPI, GCK, G6PD, G6PC1, G6PC3, G6PC2

Further genes annotated to more specific terms (10):
- H6PD (hexose-6-phosphate dehydrogenase/glucose 1-dehydrogenase)
- PGD (phosphogluconate dehydrogenase)
- PGLS (6-phosphogluconolactonase)
- PRPS2 (phosphoribosyl pyrophosphate synthetase 2)
- RBKS (ribokinase)
- RPE (ribulose-5-phosphate-3-epimerase)
- RPIA (ribose 5-phosphate isomerase A)
- SHPK (sedoheptulokinase)
- TALDO1 (transaldolase 1)
- TKT (transketolase)

Identifier: GO:0051156
Synonyms: glucose 6-phosphate metabolism
Parent terms: is a organophosphate metabolic process; is a carbohydrate derivative metabolic process
Child terms with annotated genes: pentose-phosphate shunt (11)
